Organism: Homo sapiens
Source: Human Phenotype Ontology gene annotations

Genes with this phenotype in their diseases (8):
- BEST1 (bestrophin 1): autosomal dominant vitreoretinochoroidopathy (OMIM:193220)
- RPGRIP1 (RPGR interacting protein 1): Leber congenital amaurosis 6 (OMIM:613826, 1/1)
- TULP1 (TUB like protein 1): retinitis pigmentosa 14 (OMIM:600132)
- IDH3G (isocitrate dehydrogenase (NAD(+)) 3 non-catalytic subunit gamma): retinitis pigmentosa 99 (OMIM:301148, 1/1)
- COL4A3 (collagen type IV alpha 3 chain): Autosomal recessive Alport syndrome (ORPHA:88919, very frequent)
- COL4A4 (collagen type IV alpha 4 chain): Autosomal recessive Alport syndrome (ORPHA:88919, very frequent)
- COL4A5 (collagen type IV alpha 5 chain): X-linked Alport syndrome (ORPHA:88917, frequent)
- PRPF3 (pre-mRNA processing factor 3): retinitis pigmentosa 18 (OMIM:601414)

Phenotype: Focal retinal arteriolar constriction
Focal decreased retinal arteriolar diameters, which may decrease blood flow and slow oxygen delivery to regions of the retina.
Identifier: HP:0008043
Synonyms: Constricted retinal arterioles; Narrow retinal arterioles; Retinal arteriolar constriction; Retinal arteriolar narrowing
Parent terms: is a Abnormal retinal arterial/arteriolar morphology
